Disease: Parkinson's disease 23
Species: Mus musculus
Database: Alliance of Genome Resources disease annotations
Description: An early-onset Parkinson disease that has material basis in homozygous or compound heterozygous mutation in the VPS13C gene on chromosome 15q22.
Identifier: DOID:0060896
Synonyms: autosomal recessive early-onset Parkinson's disease 23; autosomal recessive early-onset Parkinson disease 23; PARK23; VPS13C-related condition
Parent terms: is a autosomal recessive disease; is a early-onset Parkinson's disease
Evidence codes: IEA electronic annotation

Associated genes (2):
- Vps13a (vacuolar protein sorting 13A): implicated via orthology, IEA based on VPS13 (Sce)
- Vps13c (vacuolar protein sorting 13C): implicated via orthology, IEA based on VPS13 (Sce), VPS13C (Hsa)
